Organism: Homo sapiens
Source: miEAA, miRWalk GO mature

microRNAs (29):
hsa-miR-615-3p hsa-miR-149-5p hsa-miR-484 hsa-miR-16-5p hsa-miR-1296-5p hsa-miR-193b-3p hsa-miR-92a-3p hsa-miR-23b-3p hsa-miR-124-3p hsa-miR-92b-3p hsa-miR-15b-5p hsa-miR-598-3p hsa-miR-30c-5p hsa-miR-27b-3p hsa-miR-100-5p hsa-miR-26b-5p hsa-miR-183-5p hsa-miR-125a-5p hsa-miR-25-3p hsa-miR-186-5p hsa-miR-93-5p hsa-miR-296-3p hsa-miR-320a-3p hsa-miR-625-5p hsa-miR-125b-5p
hsa-miR-93-3p hsa-miR-421 hsa-miR-744-5p hsa-miR-30a-5p

microRNA set: GO0042255 ribosome assembly
